# UACAGCU

Organism: Gallus gallus
Source: miEAA, miRBase Seed family mature

microRNAs (1):
gga-miR-9b-3p
